Transcription factor: CENPS (centromere protein S)
Organism: Homo sapiens
Source: ChEA3, ARCHS4 co-expression library
Content: the 300 genes whose expression follows the factor's most closely across public RNA-seq samples

Co-expressed genes (300):
LRP5L NSFL1C CENPS-CORT DHPS TOMM5 LSM3 CKS1B CCT7 NDUFAB1 RPL26L1 SDF2 SNRPG CENPW CBX5P1 UBE2T MRPL51 CENPN PDCD5 NDUFB6 UQCRQ PSMA2 PSMA4 TXNDC17 COX17 NME1
PSMA7 MRPL11 GMNN PRRG2 ATP5MC1 RBX1 PARK7 SLIRP MRPL21 COX5A PFDN2 UQCC2 NHP2 HINT1 TRMT112 GCSH SSBP1 RPP21 ZWINT HSPE1 TIMM8B RAN GINS2 MRPL47 DTYMK
NOL7 RANBP1 NDUFC2 UQCR10 ELOC CACYBP MRPL13 COX6A1 PPIA MAD2L1 ZCRB1 PSMB1 LSM5 PHB1 SNRPD3 PSMA5 MEA1 TXN POMP UBE2L3 EXOSC3 ATP5MF POLR2L LSM4 PSMB2
PCNA GTF2A2 NDUFB4 MRPL24 ROMO1 PSMB5 ANAPC11 NDUFA2 TMEM258 BOLA3 PRDX4 PSMG1 GNG5 MRPL17 TMEM14C PFDN4 NUDC EEF1E1 H2AZ1 PRDX1 POLR2F AURKA SNRPD2 POP7 ILF2
MRPL57 DYNLL1 ATP5IF1 RAD51AP1 OIP5 PSMB7 MRPL20 MRPL18 PRICKLE4 NDUFA6 NOP10 NDUFS5 SNRPC RPL22L1 BRIX1 RNASEH2A NUTF2 CCT6A PCLAF CISD1 MRPL22 C1QBP EBNA1BP2 MRPL36 MIS18A
MTCH2 PRDX3 UFD1 GPN3 GTF3AP1 SNU13 GADD45GIP1 MPC2 MRPS18C SNRPB TMEM14B POLR2K HSD17B10 GTF3C6 CNPY2 POP4 MRPL14 TIMM13 COXFA4 POLR2J SNRPD1 SEC61G SNRPF MND1 COA3
PRELID1 RPF2 CHCHD2 PSMC3 TK1 ATP5PF SKA3 CENPU TIMM10 MRPL37 DNAJC8 PA2G4 SMARCAL1 MRPL27 ATP5PO DNAJC19 MAGOHB DCTPP1 GGCT CENPM SLC25A5 CDKN3 HPF1 ATP5MG FEN1
SEC61B MRPS34 RPP38 AURKAIP1 MALSU1 MRPS15 TRMT10C SNRNP25 SNRPE EIF1AX HMGN2 NDUFAF4 CHCHD1 VRK1 SWI5 STOML2 PTRHD1 RWDD1 NME2 RPA3 CLSPN PSMB6 PSMB3 UQCR11 COA4
NDUFC2-KCTD14 TUBG1 SGO1 DUT COX6B1 ATP5MK YIF1A ATP5PB NDUFAF2 PSMD14 PET100 CYCS RPL15 MARK2P17 ETFA MIX23 NUDT5 BLMH BIRC5 GGH EMC6 SH2D4A SPDL1 NOP2 NDUFAF3
CFAP58 TOMM6 COX7A2 BCCIP LACTB2 PSMD4 CCNB1 EIF6 RPS27L RFC2 CCT2 MGST2 RPS20 TIMCC PHPT1 DNPH1 COX7B TOMM22 PAK1IP1 COX16 COX14 LAMTOR5 EBP DLGAP5 EMG1
MRPS21 AURKB TMEM161A SAP18 DNAJC9 MRPS23 RFC3 SNRPB2 THTPA NDUFA7 LSM7 COPS6 RRM2 CDK7 RBMX2 EIF3I FUCA2 FAM86C1P PSMA3 MDH2 SUMO2 EXOSC7 MRPL3 CDC6 PSMD11
NDUFA8 PSMC2 MRPS7 NDUFB3 GRPEL1 GLRX2 ARPC1A SF3B6 MKKS NAPEPLD OOSP2 MRPS24 PIGA ZSWIM8 MYCBP TIMM8A GDF9 GLRX3 SSB RPF1 DRG1 NUP37 CCT4 CCDC25 BRK1
